Organism: Homo sapiens
Source: Harmonizome

PMC3081173__F4: CDC42, RHOA, SPRY2, VTN
  Cell adhesion molecules nectins and associating proteins: Implications for physiology and pathology (Pathway Figure Optical Character Recognition, )
PMC2854285__F2a: DEPTOR, TSC1, TSC2
  mTOR and cancer: many loops in one pathway (Pathway Figure Optical Character Recognition, )
PMC3117038__F1: ATM, BAX, BRCA1, CARM1
  The roles of CARM1 and coactivator methylation in DNA damage signaling pathway (Pathway Figure Optical Character Recognition, )
PMC2613770__F1: RELA, RELB, TNF
  Canonical and noncanonical NFKB signaling pathways (Pathway Figure Optical Character Recognition, )
PMC2276852__F7: ATR, BLM, MUS81, XRCC4
  Schematic representation of the proposed events triggered by exposure to replication inhibitors such as APH (Pathway Figure Optical Character Recognition, )
PMC2517789__F2: LIF, LIFR, STAT1, STAT3
  Two pathways from gp130 to hypertrophic gene expression (Pathway Figure Optical Character Recognition, )
PMC2963059__F2: BCL9, CDC42, DAAM1, NLK
  Non-canonical Wnt pathways (Pathway Figure Optical Character Recognition, )
PMC2774076__F7: BDNF, CXCR4, HIF1A, MTOR, STAT3
  Current working model of the signaling pathway components (shaded areas) that are differentially regulated in C57 and CD-1 pup brain tissues and cultured NSCs under normoxic and hypoxic (Hx) conditions (Pathway Figure Optical Character Recognition, )
PMC2671025__F6: ADIPOR1, ADIPOR2, PPARA, SOD2
  Role of adiponectin in human skeletal muscle bioenergetics (Pathway Figure Optical Character Recognition, )
PMC2993245__F2: CDH1, EGF, EGFR, PTEN, SRC
  Negative regulation of junctional stability in RPE by the PI3K-ROS circuit (Pathway Figure Optical Character Recognition, )
PMC1891745__F1: EPO, GRB2, JAK2
  Diagram illustrating Functional JAK STAT PathwayThis "JAK STAT" pathway appears to be ubiquitous amongst vertebrates (Pathway Figure Optical Character Recognition, )
PMC3114309__F1: SP1, SP2, SP3, TF
  The NFAT structure (Pathway Figure Optical Character Recognition, )
PMC2981143__F1: DHFR, MTHFR, PEMT
  Folate metabolism and its contributions to physiological processes (Pathway Figure Optical Character Recognition, )
PMC2928642__F8: LPA, PC, RHEB, TSC1, TSC2
  The PA-mediated activation of mTORC1 signaling (Pathway Figure Optical Character Recognition, )
PMC3136910__F2: ATF2, CHD1, REL, TPR
  Proposed model of ATF2 regulation of Ha-Ras signaling (Pathway Figure Optical Character Recognition, )
PMC3133834__F1: BID, DIABLO, FAS
  Activation of the Fas/FasL apoptotic pathway by interaction of Fas+ cells with FasL (Pathway Figure Optical Character Recognition, )
PMC3156870__F1: AKT3, BMF, BRAF, IGF1R, PDGFRB, PTEN
  Resistance to RAF inhibitors in melanoma (Pathway Figure Optical Character Recognition, )
PMC1602337__F9: TRAF1, TRAF2, TRAF3, TRAF5
  TWEAK-Fn14 signaling system may play a role in stroke pathophysiology (Pathway Figure Optical Character Recognition, )
PMC2846056__F3: CDX2, LATS1, LATS2, TEAD4
  Making the blastocyst: lessons from the mouse (Pathway Figure Optical Character Recognition, )
PMC2662580__F1: APC, WIF1, WNT1
  Wnt therapy for bone loss: golden goose or Trojan horse? (Pathway Figure Optical Character Recognition, )
PMC3101238__F7: OMP, PC, PUDP
  Omeprazole Inhibits Proliferation and Modulates Autophagy in Pancreatic Cancer Cells (Pathway Figure Optical Character Recognition, )
PMC2955448__F1: ACLY, FAS, HMGCR, MAPK1, PTEN
  Pathogenesis of prostate cancer: from molecular to metabolic alterations (Pathway Figure Optical Character Recognition, )
PMC3165467__F6: APOH, ELANE, PHB1
  Results of Ingenuity pathway analysis (Pathway Figure Optical Character Recognition, )
PMC2735125__F7: AGO1, CHP1, CHP2, CIRSR
  HP1 Proteins Form Distinct Complexes and Mediate Heterochromatic Gene Silencing by Non-Overlapping Mechanisms (Pathway Figure Optical Character Recognition, )
PMC2655379__F8: AKT1, FOXO1, IRS1, PDC, PDK4
  Potential role for Akt/FOXO signalling in both protein loss and the impairment of muscle carbohydrate oxidation during sepsis in rodent skeletal muscle (Pathway Figure Optical Character Recognition, )
PMC2483283__F4: ACP1, ACP5, ACP4
  Coexpression of the genes for fatty acid biosynthesis (Pathway Figure Optical Character Recognition, )
PMC1774601__F2: BID, FADD, FAS, TRADD
  Death receptor mediated (extrinsic) pathway of apoptosis (Pathway Figure Optical Character Recognition, )
PMC1383515__F6: ELK1, FOS, FYN, JUN
  Proposed tentative mechanism underlying MAFA-mediated selective inhibition of FcɛRI-induced cytokine gene transcription (Pathway Figure Optical Character Recognition, )
PMC2660327__F2: BAD, BCL2, CTNNB1, KDR, SRC
  Network analysis using Ingenuity pathway analysis (IPA) software (Pathway Figure Optical Character Recognition, )
PMC2246131__F7: DAB1, GSK3B, RELN, SRC, VLDLR
  Schematic diagram showing the possible effects of the reelin pathway in protection from CM (Pathway Figure Optical Character Recognition, )

Collection: PFOCR Pathway Figure Associations 2023
